Gene list: kalrn
Organism: Homo sapiens
Source: Harmonizome dataset GeneRIF Biological Term Annotations
Set type: biological term
Association: gene-biological term associations from literature-supported statements describing functions of genes
Measurement: association by literature curation
kalirin, RhoGEF kinase. Huntington's disease (HD), a neurodegenerative disorder characterized by loss of striatal neurons, is caused by an expansion of a polyglutamine tract in the HD protein huntingtin. This gene encodes a protein that interacts with the huntingtin-associated protein 1, which is a huntingtin binding protein that may function in vesicle trafficking. Alternatively spliced transcript variants encoding different isoforms have been described. [provided by RefSeq, Jul 2008] (NCBI Entrez Gene Database, 8997)

Genes (2):
ARF6, KALRN
